Organism: Homo sapiens
Source: Enrichr library UK Biobank GWAS v1
Set type: genes mapped to variants associated with a trait
Resource: https://www.ukbiobank.ac.uk/tag/gwas/

Genes (48):
AGTR1, AR, ARHGAP15, CDC50B, CEP112, CPEB2, CRHR1, DMRT2, EIF4E3, EPC1, FGF13, FGF5, FOXP4, GLIS1, GLIS3, HDAC9, HNRNPA3, HSF2, IRX5, JAZF1, KANSL1, KLF15, KLF5, LGR4, LINC02914,
LMO4, LRMDA, MRPS22, OFCC1, PAX1, PAX3, PCCA, PIP4K2A, PRDM1, PRDM6, PRRX1, RAD51B, RREB1, RUNX1, SEM1, SIM1, SP3, TCF12, TLE1, TTC34, ZBTB20, ZEB2, ZIC3

Gene list: Hair/balding pattern 2 2395 2
